Organism: Canis lupus familiaris
Source: Gene Ontology annotations
Aspect: molecular function
Evidence codes: IBA biological aspect of ancestor; IEA electronic annotation; ISS sequence or structural similarity

Genes annotated directly (2):
- XYLT1: enables, IEA; IBA; ISS
- XYLT2: enables, IEA; ISS; IBA

GO term: protein xylosyltransferase activity
Catalysis of the transfer of a beta-D-xylosyl residue from UDP-D-xylose to the serine hydroxyl group of an acceptor protein substrate.
Identifier: GO:0030158
Synonyms: peptide O-xylosyltransferase activity
Parent terms: is a UDP-xylosyltransferase activity; is a catalytic activity, acting on a protein
